# Breast_Bae04_98genes_BRCA1_down

Organism: Homo sapiens
Source: GeneSigDB
Tissue: Breast
Study organism: Human
Platform: affy_U133Plus2
Source paper: PMID 15520196, SuppTable41

Table 4 (Supplemental). Genes down-regulated in DU-145 wtBRCA1 (vs Neo) cell clones in a study which investigate the effect of BRCA1 overexpression on the transcriptosome. Gene expression profiles of DU-145 human prostate cancer cell clones stably expressing a wild-type BRCA1 gene (wtBRCA1) with control (Neo) clones with cDNA spotted microarrays were compared.

Genes (88):
GYG1, GSTP1, LDHA, UGCG, TCEA1, MT1E, PKN2, RPL10, COPB1, MYO9B, SOX9, JAK1, CSE1L, DYNC1I2, CAV1, MAGEA4, CCL13, GLUD1, RB1, APEH, ACTN3, RFC3, IGFBP7, NONO, TUBA3D,
LTBP2, SYNJ2, MLH1, LGALS3BP, MYO5B, NRG1, TRIP6, HTATSF1, PGK1, YWHAE, TPM1, MMP1, ADA, FAM168A, KRT8, EBI3, QPRT, KAT2B, TNFAIP6, NCAPH, CRY1, GNL2, SMAD5, IFNGR2, KLHDC10,
CD59, ABI2, CP, AHCY, FBN1, IK, ACTA1, ANXA4, FKBP1A, DKK3, FBLN1, CD40, STIL, GNG11, FXR1, COPS3, NUCLEOLIN, HNF1B, TTLL4, HSD17B8, KPNA3, MPV17, CTR9, LIMS1, HOXB2,
IER2, GGA3, NPM1, TM4SF18, SEMA3C, LANCL1, TCOF1, SMC1A, TM4SF4, GNPDA1, SYNGR3, TNF, GRK6
